# TG(22:5(4Z,7Z,10Z,13Z,16Z)/18:2(9Z,12Z)/18:4(6Z,9Z,12Z,15Z))

Organism: Homo sapiens
Source: Harmonizome dataset HMDB Metabolites of Enzymes
Set type: metabolite
Association: protein-metabolite associations by manual literature curation
Measurement: association by literature curation

Genes (34):
APOA1 APOA4 APOA5 APOB APOC3 APOE CD36 CEL CES1 CETP CPT1A CPT1B CPT2 DGAT1 DGAT2 LIPA LIPC LIPE LIPF LIPG LPL MGLL MOGAT1 MOGAT2 MOGAT3
MTTP P4HB PLB1 PNLIP PNLIPRP1 PNLIPRP2 PNPLA3 PNPLA4 SLC27A1

Link: http://www.hmdb.ca/metabolites/HMDB55031
